Organism: Mus musculus
Source: Rat Genome Database disease ontology annotations
Further genes annotated only to more specific terms: 6154
Evidence codes: IAGP association of genotype and phenotype; IDA direct assay; IMP mutant phenotype; ISO sequence orthology

Genes annotated directly (306):
- Bche: ISO from CTD PMID:18482720
- Sparc: ISO PMID:11679940
- Muc4: ISO from CTD PMID:23797736
- Fgf2: disease progression, ISO PMID:1718278
- Hnf1a: ISO from CTD; ISO from OMIM
- Bsg: ISO from CTD PMID:36574092 | disease progression, ISO PMID:17021824
- Akt1: ISO PMID:17681738
- Ctsb: ISO from CTD PMID:15108329
- Ang: ISO PMID:18808740
- Kdr: IMP PMID:17332933; IMP PMID:17653245 | treatment, IMP PMID:16763608
- Cdk2: ISO PMID:16740772
- Cdkn2a: ISO PMID:11839561; ISO PMID:15232742; ISO PMID:17201148
- Angpt1: severity, ISO PMID:17505508
- Pten: ISO from ClinVar PMID:10866302; ISO PMID:17681738; ISO PMID:17886097; 2 more | disease progression, ISO PMID:15821467
- Jun (Jun proto-oncogene, AP-1 transcription factor subunit): ISO PMID:16006965
- Casp3: ISO PMID:17513560
- Lep: resistance, ISO PMID:19278051
- Il2: ISO PMID:21812652
- Terc: ISO PMID:11156238
- Fmn2: ISO from CTD PMID:22138691
- Prcc: ISO from CTD
- Hnf1b: ISO from OMIM; ISO from CTD PMID:39887605
- Ifna2: ISO from CTD PMID:8886046
- Setd2: ISO PMID:21654818; ISO from CTD PMID:22138691
- Pnkd: ISO from CTD PMID:25401301
- Pfas: ISO PMID:6722784
- Kras: ISO PMID:11851621
- Met: ISO from ClinVar PMID:10327054; ISO from CTD PMID:25401301; ISO PMID:9140397
- Hspb1: ISO from CTD PMID:15108329
- Flt1: ISO PMID:11846206; ISO from CTD PMID:16596207; ISO PMID:18566400
- Hspa9: ISO from CTD PMID:15108329
- Egln3: ISO PMID:20676679
- Comt: susceptibility, ISO PMID:17220335
- Tagln2 (transgelin 2): ISO from CTD PMID:15108329
- Dnhd1: ISO from CTD PMID:23797736
- Pvalb: ISO from CTD PMID:16927643
- Nnmt: ISO PMID:15682440; ISO PMID:17070307
- Pdhb: ISO from CTD PMID:25401301
- Havcr2 (hepatitis A virus cellular receptor 2): susceptibility, ISO PMID:22472081
- Cdkn1b: ISO PMID:18425369 | disease progression, ISO PMID:17924468; ISO PMID:18495610
- Akt3: susceptibility, ISO PMID:23378641
- Aurka: ISO PMID:17349527
- Fto (FTO alpha-ketoglutarate dependent dioxygenase): treatment, ISO PMID:30648791
- Ap5m1: ISO from CTD PMID:23797736
- Muc1: disease progression, ISO PMID:10390012
- Jup: ISO PMID:15701841; ISO PMID:9891472
- Xrcc1: susceptibility, ISO PMID:16510122
- Ghrh: ISO PMID:10962030
- Scarb1: ISO from CTD PMID:21131975
- Ltf: ISO PMID:23201854
- Pomc: ISO from CTD PMID:2844640
- Bmp4: severity, ISO PMID:17644140
- Abcb1a: ISO PMID:12089380 | disease progression, ISO PMID:17177989
- Il13: ISO from CTD PMID:22317767
- Smad4: severity, ISO PMID:11332076
- St14: ISO PMID:16501837
- Alox12b: ISO from CTD PMID:30258081
- Pgf: disease progression, ISO PMID:14981951
- Kcnh1 (potassium voltage-gated channel, subfamily H (eag-related), member 1): ISO PMID:18777199
- L1cam (L1 cell adhesion molecule): ISO from CTD PMID:21097529
- Hars1 (histidyl-tRNA synthetase 1): ISO from CTD PMID:15108329
- Pmepa1: ISO PMID:11568975
- Ctnna1: disease progression, ISO PMID:9355975
- Fn1: severity, ISO PMID:20860816
- Yipf3: ISO from CTD PMID:23797736
- Txnip: ISO PMID:15834431
- Hoxb13: disease progression, ISO PMID:16278676
- Kdm5c: ISO from CTD PMID:22138691
- Ccne1: ISO PMID:17726548
- Afp: ISO PMID:1714107
- Pebp1: ISO from CTD PMID:25329396
- Nrp1: disease progression, ISO PMID:31880322
- Rela: ISO PMID:12663495; ISO PMID:17290398; ISO from CTD PMID:18089796
- Btg2 (BTG anti-proliferation factor 2): ISO PMID:14996721
- Amacr: ISO PMID:14707866
- Timp2: ISO PMID:18035688 | disease progression, ISO PMID:17572184
- Birc2: disease progression, ISO PMID:17154176
- Dll4: treatment, ISO PMID:25618828
- Mmp2: ISO PMID:18035688 | disease progression, ISO PMID:17572184
- Il6ra: ISO from CTD PMID:7834629
- Sdhb: ISO from ClinVar PMID:18728283; ISO PMID:21771581
- Ryr1 (ryanodine receptor 1, skeletal muscle): ISO from CTD PMID:22138691
- Cryab: ISO from CTD PMID:15108329
- Agtr2 (angiotensin II receptor, type 2): disease progression, ISO PMID:21102591
- Lnpep: ISO PMID:17692401
- Nfe2l2: ISO from ClinVar PMID:26619011
- Acy1 (aminoacylase 1): ISO from CTD PMID:15108329
- Tsc1: ISO from CTD PMID:22138691
- Birc7: ISO from CTD PMID:17437058
- Pdgfrb: ISO PMID:15994946; ISO PMID:16865223
- Slc49a4: susceptibility, ISO PMID:11912179
- C4a: disease progression, ISO PMID:19150565
- Mmp9: ISO PMID:18035688
- Bmp7: disease progression, ISO PMID:17644140
- Tnf: ISO PMID:19384924; ISO PMID:19904265
- Klk6: ISO PMID:16340244
- Adipoq: ISO from CTD PMID:29723618
- Or4c10b: ISO from CTD PMID:23797736
- Rassf1: ISO PMID:12222680; ISO PMID:17645803
- Tlr9: severity, ISO PMID:21929816
- Cav1: disease progression, ISO PMID:15247769
- Pak1: ISO from CTD PMID:17621631; ISO PMID:17621631
- Anxa2: ISO PMID:14587099
- Lman2l: ISO from CTD PMID:23797736
- Thrb (thyroid hormone receptor beta): ISO PMID:11756220
- Birc5 (baculoviral IAP repeat-containing 5): ISO PMID:12115583; ISO from CTD PMID:16188142 | disease progression, ISO PMID:17363528
- Trp73: ISO PMID:9796703
- Cul7: ISO from CTD PMID:22138691
- Ogg1: ISO from CTD; ISO from ClinVar; ISO from OMIM; 2 more
- Fasl: IAGP PMID:11435457; IDA PMID:17641033
- Skp2 (S-phase kinase-associated protein 2): disease progression, ISO PMID:18922157
- Mmp3: ISO PMID:15319295; ISO PMID:19551141
- Cnn2: ISO from CTD PMID:15108329
- Adgrb1: severity, ISO PMID:21511296
- Nr3c1: severity, ISO PMID:21531004 | treatment, ISO PMID:18181043
- Fhit: ISO PMID:10530564; ISO PMID:17539022
- Il4ra: ISO from CTD PMID:22317767 | disease progression, ISO PMID:12171893 | susceptibility, ISO PMID:22317767
- Tfrc: ISO PMID:12394762; ISO PMID:8050820
- Capg: ISO from CTD PMID:15108329
- Crp: disease progression, ISO PMID:22958305
- Pcna: severity, ISO PMID:11369057
- Mllt10: ISO from CTD PMID:23797736
- Syne2: ISO from CTD PMID:22138691
- Pbrm1: ISO from OMIM; ISO PMID:21654818; ISO from CTD PMID:22138691
- Anxa1: ISO PMID:14587099
- Cd44 (CD44 antigen): disease progression, ISO PMID:12833185 | severity, ISO PMID:17284111
- Vegfa: disease progression, ISO PMID:19755989
- Egln1 (egl-9 family hypoxia-inducible factor 1): ISO PMID:20978146
- Slc5a3: ISO from CTD PMID:25401301
- Tgfb1: ISO PMID:25499257; ISO PMID:26749573 | disease progression, ISO PMID:26631499
- Trp53 (transformation related protein 53): ISO from ClinVar PMID:10064694; ISO from CTD PMID:17275163 | disease progression, ISO PMID:17094408
- Mmp1b: susceptibility, ISO PMID:12845675
- Gpx1: ISO from CTD PMID:39294077
- Kcnma1: ISO from CTD PMID:23797736
- Vegfc: ISO PMID:19500329
- Agtr1a: severity, ISO PMID:21102591
- Gstp1: ISO from CTD PMID:15108329; ISO PMID:20464042
- Erbb2: ISO from CTD PMID:10897039; ISO PMID:15360049; ISO PMID:17296437
- Ahnak: ISO from CTD PMID:22138691
- Crabp1: ISO from CTD PMID:16254461
- Wnt11: ISO PMID:11712081
- Msgn1 (mesogenin 1): ISO from CTD PMID:23797736
- Birc3: ISO PMID:17154176
- Cdh1: disease progression, ISO PMID:17906660 | onset, ISO PMID:15203750
- Kdm6a: ISO PMID:21654818; ISO PMID:23057811
- Gjb1: ISO from CTD PMID:18264126
- Atp5mc2: ISO PMID:21132003
- Sfrp1: ISO PMID:20420713
- Ndrg1: ISO from CTD PMID:15108329
- Cd40: treatment, IDA PMID:20426873; IMP PMID:12594303; IMP PMID:15282531
- Arnt: treatment, ISO PMID:27595394
- Hspd1: ISO from CTD PMID:15108329
- Cdc14b: severity, ISO PMID:24619757
- Ccnb1 (cyclin B1): disease progression, ISO PMID:16557593
- Gsr: ISO PMID:18312938
- Cdkn2b: ISO PMID:10391689
- Tet2 (tet methylcytosine dioxygenase 2): ISO from CTD PMID:23797736
- Nlrp12 (NLR family, pyrin domain containing 12): ISO from CTD PMID:23797736
- Csmd3 (CUB and Sushi multiple domains 3): ISO from CTD PMID:22138691
- Tnfrsf10b: ISO PMID:16865223; ISO PMID:17184908
- Pdpn: disease progression, ISO PMID:18291512
- Igf1r: ISO PMID:17952403
- Myc: ISO PMID:18055543; ISO PMID:21982273
- Cyp1a1: ISO PMID:11115552; ISO PMID:22296350; ISO PMID:9631944
- Xiap: disease progression, ISO PMID:17332931
- Nf2: IAGP from MouseDO; IAGP PMID:19487675; ISO from CTD PMID:25401301
- Ptgs2: ISO from CTD PMID:12664575; ISO PMID:12708469 | disease progression, ISO PMID:17899436
- Col3a1: ISO from ClinVar PMID:25741868
- Casp2: ISO from CTD PMID:20208132
- Kdm4c (lysine (K)-specific demethylase 4C): ISO PMID:22483639
- Sptbn4: ISO from CTD PMID:22138691
- Epas1: ISO PMID:12750296; ISO from CTD PMID:21131975
- Sod2: ISO from CTD PMID:15108329
- Rnf139: ISO from CTD; ISO from OMIM; ISO PMID:17539022; 1 more
- Unc5c: ISO from CTD PMID:21600761
- Alox12: ISO PMID:14654968
- Frs2: disease progression, ISO PMID:25900027
- Pidd1: ISO from CTD PMID:20208132
- Tnfsf10: ISO from CTD PMID:20403343
- Ca9: ISO PMID:11506497; ISO PMID:12883698; ISO PMID:12966427 | disease progression, ISO PMID:18464292
- Mapk1: susceptibility, ISO PMID:22517515
- Inpp4b: ISO from CTD PMID:29415082
- Ppat: ISO PMID:476627
- Rpl14: ISO from CTD PMID:23797736
- Pik3r1: disease progression, ISO PMID:25757764
- Zfp804a: ISO from CTD PMID:22138691
- Zfp536: ISO from CTD PMID:23797736
- Tgm2: ISO from CTD PMID:15108329
- C4b: disease progression, ISO PMID:19150565
- Bap1: ISO from CTD PMID:22138691
- Igfbp7: ISO PMID:10854235
- Mthfr: susceptibility, ISO PMID:18098291
- Krt7: ISO from CTD PMID:15108329
- Msh2: ISO PMID:16426918
- Kdm6b: ISO PMID:23057811
- Plau: severity, ISO PMID:20544684
- Mok: ISO PMID:15900605
- Flcn: ISO from OMIM; ISO from CTD PMID:12204536; ISO PMID:14769940 | treatment, ISO PMID:16369488
- Apc: disease progression, ISO PMID:10426194 | onset, IMP PMID:16116480 | severity, ISO PMID:15203750
- Mlh1: ISO PMID:16426918
- Ccnd3 (cyclin D3): disease progression, ISO PMID:18679818
- Eloc: ISO from CTD PMID:23797736
- Bcl2l1: ISO PMID:12025227
- Lrrk2: ISO from CTD PMID:22138691
- Fpgt: ISO from CTD PMID:23797736
- Wif1 (Wnt inhibitory factor 1): ISO PMID:17145819
- Mir31: severity, ISO PMID:30597305
- Erbb4: ISO PMID:15360049
- Timp4 (tissue inhibitor of metalloproteinase 4): ISO PMID:11576837
- Keap1: ISO from CTD PMID:23797736
- Tymp: ISO PMID:16861722 | severity, ISO PMID:12614261
- Psmb9: ISO PMID:11788900
- Thra: ISO PMID:11756220
- Map2k1: ISO PMID:18172299; ISO PMID:7664295
- Smad2: severity, ISO PMID:11332076
- Nav3: ISO from CTD PMID:22138691
- Cpq: ISO from CTD PMID:25401301
- Shank1: ISO from CTD PMID:22138691
- Egfr: ISO PMID:18467719
- Havcr1: disease progression, ISO PMID:23352434
- Kit: ISO PMID:15073597; ISO PMID:15780567
- Smarcc1: disease progression, ISO PMID:33532313
- Igfbp3: ISO PMID:18076934
- Asb15: ISO from CTD PMID:22138691
- Gstt1: ISO from CTD PMID:18566013 | susceptibility, ISO PMID:14504370
- Bak1: severity, ISO PMID:9894249
- Capza2: ISO from ClinVar PMID:28492532
- Anxa4 (annexin A4): ISO from CTD PMID:15108329
- Cat: ISO from CTD PMID:39294077
- Ptgs1: ISO PMID:12708469
- Kank1 (KN motif and ankyrin repeat domains 1): ISO PMID:12133830
- Timp1: disease progression, ISO PMID:11595703
- Insr: ISO PMID:15753986
- Fh1: ISO from ClinVar PMID:12772087; ISO PMID:17211469
- Il6: ISO from CTD PMID:7834629
- Eef2: ISO from CTD PMID:15108329
- Alox5 (arachidonate 5-lipoxygenase): ISO from CTD PMID:30258081
- Vhl: ISO from OMIM; ISO from CTD PMID:10340905; ISO from ClinVar PMID:10567493; 1 more
- Aldh1a1: ISO from CTD PMID:15108329
- Pramex1: ISO from CTD PMID:16179254
- Stat3: ISO PMID:17602083 | disease progression, ISO PMID:12131365
- Bcl2: ISO PMID:18283311 | disease progression, ISO PMID:17482919
- Krt32: ISO from CTD PMID:23797736
- Abcg2: susceptibility, ISO PMID:15906349
- Ctla4: ISO PMID:17678726
- Bad: ISO PMID:15851405
- Hif1a: disease progression, ISO PMID:19302703
- Cxcr2: IMP PMID:16210641
- Gstm1: ISO from CTD PMID:18566013 | susceptibility, ISO PMID:14504370
- Ache (acetylcholinesterase): ISO from CTD PMID:18482720
- Tsc2: IMP PMID:10096549; ISO PMID:10029074 | treatment, ISO PMID:18695678
- Tnfrsf1b: ISO PMID:20566746
- Vwf: disease progression, ISO PMID:21953673
- Cdk4: ISO PMID:15991006
- Apaf1: ISO from CTD PMID:17133271
- Bmp6: ISO PMID:20016212
- Aprt (adenine phosphoribosyl transferase): ISO from CTD PMID:15108329
- Mtor: ISO from ClinVar PMID:20190810; ISO PMID:21881486; ISO from CTD PMID:23797736
- Btg3: ISO from CTD PMID:19221000
- Bik: ISO PMID:16322756
- Ctsd: ISO from CTD PMID:15108329
- Pld2: ISO PMID:11185526
- Akap13 (A kinase anchor protein 13): ISO from CTD PMID:22138691
- Mgp: disease progression, ISO PMID:1399132
- Ccnd1: ISO PMID:15538282; ISO PMID:17924468
- Col4a1: ISO from ClinVar PMID:25741868
- Mitf: ISO from CTD PMID:22012259; ISO from ClinVar PMID:24033266
- Pgk1: ISO from CTD PMID:15108329
- Cad: ISO PMID:7053379
- Sfrp2: ISO from CTD PMID:18404682
- M6pr: ISO from CTD PMID:23797736
- Timp3: ISO PMID:11576837
- Sdhd: ISO PMID:21771581
- Nme1: disease progression, ISO PMID:9663430
- Cd46: ISO PMID:10744069
- Il1rn: ISO PMID:17031403
- Alk: ISO from CTD PMID:22743654
- Lrp1b: ISO from CTD PMID:22138691
- Tert: ISO PMID:18250061
- Grb7: ISO from CTD PMID:23797736
- Ldhb (lactate dehydrogenase B): ISO from CTD PMID:15108329
- Csf1r: ISO PMID:18592004; ISO PMID:22052465 | treatment, IMP PMID:32302573
- Spink1: ISO PMID:10508484 | disease progression, ISO PMID:11176522
- Fas: IAGP PMID:11435457; ISO PMID:10654915; ISO PMID:12460460; 1 more
- Slc2a1: ISO from CTD PMID:7921415
- Tnfrsf1a (tumor necrosis factor receptor superfamily, member 1a): ISO PMID:7912320
- Tfe3: ISO from CTD; ISO PMID:12917640; ISO from ClinVar PMID:25741868
- Alad (aminolevulinate, delta-, dehydratase): ISO from CTD PMID:21799727
- Pdcd1: disease progression, ISO PMID:17363529
- Pik3ca: ISO from ClinVar PMID:15016963; ISO from CTD PMID:23797736
- Ctnnb1 (catenin beta 1): ISO from ClinVar | disease progression, ISO PMID:11831984; ISO PMID:15330191
- Card11: ISO from CTD PMID:22138691
- Egln2: ISO PMID:20978146
- Pdgfra (platelet derived growth factor receptor, alpha polypeptide): disease progression, ISO PMID:12866380
- Dapk1: ISO from CTD PMID:17133271
- Manf: susceptibility, ISO PMID:8649854
- Cradd: ISO from CTD PMID:20208132
- H2-Eb1: disease progression, ISO PMID:12771724 | susceptibility, ISO PMID:10895068; ISO PMID:9044854
- Fgfr1: disease progression, ISO PMID:25900027
- Rb1 (RB transcriptional corepressor 1): disease progression, ISO PMID:11549509
- Ebag9: disease progression, IMP PMID:15867365
- Pdxdc1: ISO from CTD PMID:25401301
- Vmo1: ISO from CTD PMID:23797736
- Krt8: ISO from CTD PMID:15108329
- Mmp1a: susceptibility, ISO PMID:12845675
- Vdr: ISO from GAD PMID:15118671

Shown not to apply (3):
- Cyp1a1 : no association, ISO PMID:22000673
- Mmp1a : no association, ISO PMID:17980059
- Mmp1b : no association, ISO PMID:17980059

Disease: renal cell carcinoma
A renal carcinoma that has material basis in the lining of the proximal convoluted renal tubule of the kidney.
Identifier: DOID:4450
Synonyms: adenocarcinoma of kidney; chromophil renal cell carcinoma; Grawitz tumor; hypernephroid carcinoma; hypernephroid carcinomas; hypernephroma
Parent terms: is a adenocarcinoma; is a renal carcinoma
Child terms with annotated genes: childhood kidney cell carcinoma (1); hereditary renal cell carcinoma (4955); papillary renal cell carcinoma (10); clear cell renal cell carcinoma (2460); chromophobe renal cell carcinoma (2); Renal Cell Carcinoma, Xp11-Associated (1); Renal Cell Carcinoma 1 (1)
